Organism: Homo sapiens
Source: Harmonizome dataset CTD Gene-Disease Associations
Set type: disease
Association: gene-disease associations by manual literature curation
Measurement: association by literature curation

Genes (1):
- AVPR2 (arginine vasopressin receptor 2)

Gene set: Nephrogenic Syndrome of Inappropriate Antidiuresis
Nephrogenic syndrome of inappropriate antidiuresis (NSIAD) is a rare genetic disorder of water balance, closely resembling the far more frequent syndrome of inappropriate antidiuretic secretion (SIAD), and characterized by euvolemic hypotonic hyponatremia due to impaired free water excretion and undetectable or low plasma arginine vasopressin (AVP) levels. (Orphanet Rare Disease Ontology, Orphanet_93606)
Link: http://ctdbase.org/detail.go?type=disease&acc=MESH:C564491
